# PD227217

Organism: Homo sapiens
Source: Probes & Drugs

Targets (8):
- TGR: biochemical pActivity 4.3
- CASP7 (caspase 7): biochemical pActivity 4.5
- HPGD (15-hydroxyprostaglandin dehydrogenase): biochemical pActivity 4.4
- ALOX15 (arachidonate 15-lipoxygenase): biochemical pActivity 4.6
- KDM4E (lysine demethylase 4E): biochemical pActivity 4.45
- HSD17B10 (hydroxysteroid 17-beta dehydrogenase 10): biochemical pActivity 4.4
- CASP1 (caspase 1): biochemical pActivity 4.5
- ALDH1A1 (aldehyde dehydrogenase 1 family member A1): biochemical pActivity 4.45
